# NONHSAG051640

Organism: Homo sapiens
Source: miEAA, NPInter mature

microRNAs (5):
- hsa-miR-375-3p
- hsa-miR-219a-5p
- hsa-miR-299-3p
- hsa-miR-218-1-3p
- hsa-miR-4782-5p
